Disease: Jaundice
Species: Homo sapiens
Database: Rat Genome Database disease ontology annotations
Description: A clinical manifestation of HYPERBILIRUBINEMIA, characterized by the yellowish staining of the SKIN; MUCOUS MEMBRANE; and SCLERA. Clinical jaundice usually is a sign of LIVER dysfunction.
Identifier: DOID:9004898
Synonyms: Hemolytic Jaundice; Hemolytic Jaundices; Icterus
Parent terms: is a bilirubin metabolic disorder; is a Skin Manifestations
Child terms with annotated genes: arthrogryposis, renal dysfunction, and cholestasis 1 (2); obstructive jaundice (29); Hyperbiliverdinemia (1)
Evidence codes: IAGP association of genotype and phenotype; IEP expression pattern; IMP mutant phenotype; ISO sequence orthology

Genes annotated directly (49):
- INVS (inversin): ISO PMID:10421642
- COL1A1 (collagen type I alpha 1 chain): IAGP from ClinVar PMID:17078022
- RELN (reelin): IAGP from ClinVar PMID:28492532
- CLCN5 (Cl-/H+ antiporter 5): IAGP from ClinVar PMID:15895257
- NF1 (neurofibromin 1): IAGP from ClinVar PMID:17576681; IAGP from ClinVar PMID:25741868
- CYP1A2 (cytochrome P450 family 1 subfamily A member 2): ISO PMID:18442205; ISO PMID:8502229
- CCL25 (C-C motif chemokine ligand 25): ISO PMID:18592157
- HFE (homeostatic iron regulator): IAGP from ClinVar PMID:25741868
- G6PD (glucose-6-phosphate dehydrogenase): IAGP from ClinVar PMID:10571945
- TBCK (TBC1 domain containing kinase): IAGP from ClinVar PMID:25741868
- HBB (hemoglobin subunit beta): IAGP PMID:10870887
- ABCB4 (ATP binding cassette subfamily B member 4): IAGP from ClinVar PMID:25741868
- RBP4 (retinol binding protein 4): disease progression, IEP PMID:21484122
- CACNA1D (calcium voltage-gated channel subunit alpha1 D): IAGP from ClinVar PMID:25741868
- ADAMTS13 (ADAM metallopeptidase with thrombospondin type 1 motif 13): IAGP from ClinVar PMID:21676167
- SHANK1 (SH3 and multiple ankyrin repeat domains 1): IAGP from ClinVar
- SLC45A2 (solute carrier family 45 member 2): IAGP from ClinVar PMID:25741868
- NBAS (NBAS subunit of NRZ tethering complex): IAGP from ClinVar PMID:25741868
- NOTCH2 (notch receptor 2): IAGP from ClinVar PMID:25741868
- CYP1A1 (cytochrome P450 family 1 subfamily A member 1): ISO PMID:8502229
- AKR1D1 (aldo-keto reductase family 1 member D1): IAGP from ClinVar PMID:25741868
- EXT1 (exostosin glycosyltransferase 1): IAGP from ClinVar PMID:25741868
- UGT1A1 (UDP glucuronosyltransferase family 1 member A1): ISO PMID:20323028 | treatment, IMP PMID:19585550
- HCFC1 (host cell factor C1): IAGP from ClinVar PMID:24011988
- ARID1A (AT-rich interaction domain 1A): IAGP from ClinVar PMID:25168959
- PIEZO1 (piezo type mechanosensitive ion channel component 1 (Er blood group)): IAGP from ClinVar PMID:25741868
- CPLANE1 (ciliogenesis and planar polarity effector complex subunit 1): IAGP from ClinVar PMID:25741868
- CHD2 (chromodomain helicase DNA binding protein 2): IAGP from ClinVar PMID:25741868
- UNC80 (unc-80 subunit of NALCN channel complex): IAGP from ClinVar
- ICAM1 (intercellular adhesion molecule 1): ISO PMID:19034056
- SLC26A3 (solute carrier family 26 member 3): IAGP from ClinVar PMID:19861545
- USP53 (ubiquitin specific peptidase 53): IAGP from ClinVar PMID:25741868
- RAB27A (RAB27A, member RAS oncogene family): IAGP from ClinVar PMID:22475297
- MAST3 (microtubule associated serine/threonine kinase 3): IAGP from ClinVar PMID:25741868
- LRBA (LPS responsive beige-like anchor protein): IAGP from ClinVar PMID:25741868
- ADIPOQ (adiponectin, C1Q and collagen domain containing): IEP PMID:21356120
- FECH (ferrochelatase): IAGP from ClinVar PMID:11753383; IAGP from ClinVar PMID:25741868
- ABCB11 (ATP binding cassette subfamily B member 11): IAGP from ClinVar PMID:16199547; IAGP from ClinVar PMID:18395098
- FCSK (fucose kinase): IAGP from ClinVar PMID:25741868
- SIN3A (SIN3 transcription regulator family member A): IAGP from ClinVar
- ATP7B (ATPase copper transporting beta): IAGP from ClinVar PMID:22484412
- ATP8B1 (ATPase phospholipid transporting 8B1): IAGP from ClinVar PMID:25741868
- ASL (argininosuccinate lyase): IAGP from ClinVar PMID:11747432
- GCH1 (GTP cyclohydrolase 1): IAGP from ClinVar PMID:23660475
- POGZ (pogo transposable element derived with ZNF domain): IAGP from ClinVar PMID:25741868
- GYS2 (glycogen synthase 2): IAGP from ClinVar PMID:16199547
- GALT (galactose-1-phosphate uridylyltransferase): IAGP from ClinVar PMID:10070616
- IFNL4 (interferon lambda 4 (gene/pseudogene)): disease progression, IAGP PMID:26973850
- SLC25A13 (solute carrier family 25 member 13): IAGP from ClinVar PMID:10369257

Further genes annotated to more specific terms (31):
- ADD2 (adducin 2)
- ADM (adrenomedullin)
- ALB (albumin)
- ANK1 (ankyrin 1)
- BLVRA (biliverdin reductase A)
- CAD (carbamoyl-phosphate synthetase 2, aspartate transcarbamylase, and dihydroorotase)
- CCL2 (C-C motif chemokine ligand 2)
- CD14 (CD14 molecule)
- CFH (complement factor H)
- DHODH (dihydroorotate dehydrogenase (quinone))
- EPB42 (erythrocyte membrane protein band 4.2)
- FBN1 (fibrillin 1)
- GPI (glucose-6-phosphate isomerase)
- GPT (glutamic--pyruvic transaminase)
- HMBS (hydroxymethylbilane synthase)
- HMGB1 (high mobility group box 1)
- IRF5 (interferon regulatory factor 5)
- KLF1 (KLF transcription factor 1)
- LBP (lipopolysaccharide binding protein)
- PCNA (proliferating cell nuclear antigen)
- RNF213 (ring finger protein 213)
- SLC4A1 (solute carrier family 4 member 1 (Diego blood group))
- SLC7A7 (solute carrier family 7 member 7)
- SPTA1 (spectrin alpha, erythrocytic 1)
- SPTB (spectrin beta, erythrocytic)
- SZT2 (SZT2 subunit of KICSTOR complex)
- TBX1 (T-box transcription factor 1)
- TLR2 (toll like receptor 2)
- UCP2 (uncoupling protein 2)
- UMPS (uridine monophosphate synthetase)
- VPS33B (VPS33B late endosome and lysosome associated)
